Organism: Bos taurus
Source: Gene Ontology annotations
Aspect: cellular component
Evidence codes: IBA biological aspect of ancestor; IDA direct assay; IEA electronic annotation; ISS sequence or structural similarity

Genes annotated directly (13):
- ABITRAM (actin binding transcription modulator): located in, IEA; ISS | is active in, IBA
- ACTA1 (actin alpha 1, skeletal muscle): located in, ISS (part of mesenchymal stem cell)
- ACTA2 (actin alpha 2, smooth muscle): located in, ISS (part of mesenchymal stem cell)
- ACTC1 (actin alpha cardiac muscle 1): located in, ISS (part of mesenchymal stem cell)
- ACTG2 (actin gamma 2, smooth muscle): located in, ISS (part of mesenchymal stem cell)
- ACTN1 (actinin alpha 1): located in, ISS
- AIF1 (allograft inflammatory factor 1): located in, ISS
- DPP4 (dipeptidyl peptidase 4): located in, ISS
- EFHD2 (EF-hand domain family member D2): is active in, IEA
- FER (FER tyrosine kinase): colocalizes with, IEA
- MYLK (myosin light chain kinase): located in, IEA | is active in, IBA
- MYO10 (myosin X): located in, IDA PMID:10984435; IEA
- PDXP (pyridoxal phosphatase): colocalizes with, IEA; ISS

Genes annotated directly: located in, IEA; ISS (8):
- SH3RF1 (SH3 domain containing ring finger 1)
- TUBB3 (tubulin beta 3 class III)
- SPEF1 (sperm flagellar 1)
- RAB13 (RAB13, member RAS oncogene family)
- RAC1 (Rac family small GTPase 1)
- PLCG1 (phospholipase C gamma 1)
- CYFIP1 (cytoplasmic FMR1 interacting protein 1)
- CDK5 (cyclin dependent kinase 5)

Genes annotated directly: located in, IEA (82):
ABI1, ABI3, ABLIM3, ABRACL, ACTB, AJUBA, ALS2, ANKRD28, ARAP3, ARHGAP31, ARPC2, ARPC5, AVIL, CAPG, CAPRIN1, CAPZB, CCDC88A, CDC42BPA, CDC42BPB, CDH1, CIB2, CIB3, CLRN1, CTNNA3, DAG1,
DGKZ, ENAH, FAP, FGD1, FLOT1, GDPD2, GSN, HAX1, IGF2BP1, ILK, INPPL1, IQGAP2, ITGB1, ITSN1, KPTN, LIMA1, LIMK1, MEFV, MTSS2, MYH10, MYO1G, NCKAP1, NEDD9, NF2, NRADD,
NRBP1, P4HB, PABPC1, PAK1, PALLD, PARVB, PIK3CA, PIP5K1A, PKN2, PLCE1, PLEKHH2, PLXND1, PODXL, PPP1R9B, PSTPIP1, PTK2B, PTPN13, RAB40B, ROCK1, SCRIB, SCYL3, SH3BP1, SHTN1, SNX1, SNX2,
SRGAP2, STX2, STX3, SWAP70, TESC, TWF2, VASP

Genes annotated directly: is active in, IBA | located in, IEA (8):
ABI2, CORO1A, CORO1B, AMOT, WASF2, ARHGEF6, ARHGEF7, WASF3

Genes annotated directly: is active in, IBA | located in, ISS; IEA (4):
CFL1 DBNL VIL1 ITGB1BP1

Genes annotated directly: is active in, IBA (5):
WASF1, CDH2, DSC1, MYO9B, CARMIL3

Genes annotated directly: located in, ISS; IEA (8):
ARPIN, CIB1, KITLG, NME2, PDLIM4, PHACTR4, PTPRM, RHOA

Further genes annotated to more specific terms (11):
- APC2 (APC regulator of WNT signaling pathway 2)
- PLEK2 (pleckstrin 2)
- SYNE2 (spectrin repeat containing nuclear envelope protein 2)
- ITGB3 (integrin subunit beta 3)
- EPHA2 (EPH receptor A2)
- RAP2A (RAP2A, member of RAS oncogene family)
- PHPT1 (phosphohistidine phosphatase 1)
- CDC42 (cell division cycle 42)
- ANTXR1 (ANTXR cell adhesion molecule 1)
- CD44 (CD44 molecule)
- KCNA2 (potassium voltage-gated channel subfamily A member 2)

GO term: lamellipodium
A thin sheetlike process extended by the leading edge of a migrating cell or extending cell process; contains a dense meshwork of actin filaments.
Identifier: GO:0030027
Parent terms: is a plasma membrane bounded cell projection; part of cell leading edge
Child terms with annotated genes: lamellipodium membrane (18); leading edge of lamellipodium (1)
